ZNF605 (zinc finger protein 605)
Homo sapiens, ChEA3 tissue library, all tissues

Content: genes co-expressed with the factor in samples of this tissue

Co-expressed genes (300):
SAA3P, ZNF221, ZNF793, ZBTB8B, CDH7, SLC35E3, AP4S1, RP11-307A17.2, MCF2L2, PDZD7, TPM3P4, GNRHR2, FAM221A, RP11-113K21.1, ASB3, TCF23, ZNF716, RP11-101E5.7, CA5A, USHBP1, SLC25A16, AGO3, MORF4L1P1, SAG, KIR3DX1,
ZBTB25, SOX5, HINFP, ZNF713, RAB3IP, ZNF891, ADGRD2, OLA1P3, HMGB3P4, RP11-153M7.3, ABCA9, PCDHA9, MLLT10, IZUMO2, METTL21A, RSRC1, MPV17L, ZBTB8A, OPRD1, CEP95, ADAMTSL3, RILPL1, ZNF431, MORN3, SLC9A4,
FOXL2NB, C5AR2, CACNG8, YWHAQP5, TRIM73, ZNF26, RP11-286N22.8, RP5-1000K24.2, PPP5D1P, TMEM213, RPS6KA5, AC156455.2, NPFFR1, ZNF397, CDKL5, C2orf92, ARMH4, FAM227A, PSMG4, IPO9, ZNF527, OPHN1, RGS12, CCDC122, ZNF665,
CMB9-22P13.1, TMEM266, KB-1980E6.2, ZNF382, ZNF19, PCDHB1, CATSPERG, TMEM192, ZNF814, NCMAP, PDE6A, PGM5P2, KLF12, DZANK1, HTN1, ODF2L, DISP2, ZNF519, ZNF556, HCAR1, PAAF1, ZNF554, ZNF674, ZNF70, PKD1L2,
C2orf81, C2CD3, TSSC2, PCDHA4, ZNF347, TSLIG3C, TMEM212, TMEM105, CYP27C1, ZNF850, ZKSCAN3, ZNF383, KCNV1, ZNF714, GABPB2, USP49, ZNF785, RPAP2, OR7D2, CFAP69, WTIP, HERC2P5, RAD51D, C4orf36, ARHGAP28,
TMC7, RP11-15G8.1, LRRC49, SNRNP35, FTLP10, ASPA, FTO, ZNF37A, CTC-281F24.3, RPP14, SLC19A4P, RP11-583F2.1, ZNF8, SBF2, PTBP2, HERC2P8, DMC1, ARL10, SLC29A4, FAM228B, NFIA, NEDD4, SCAND2P, MSANTD1, ZNF506,
GLIPR1L2, CROCCP3, RP11-586D19.1, LHFPL5, CTD-2521M24.4, CTD-2547L16.3, AP006285.1, AP006285.2, LRRC57, SLC1A6, CEACAM22P, ACOT11, ZC3H8, LDHAL6CP, RP11-545E8.1, INTU, TAF8, SUZ12P1, RP11-169L17.3, RP11-10O17.1, NUGGC, RP11-632C17__A.1, DMAC2L, CSPG4P12, RP5-1063M23.3,
MIPOL1, HNRNPA1P54, UBE2Q2P1, CCDC150, WNT9B, YIPF4, KCNG4, ZNF788P, SHISA9, FRK, MAGI2, GINS4, AC110926.4, XPNPEP3, ALG11, ACBD7, SFXN2, C1orf167, RP11-455G16.1, EFCAB12, XKR9, ZNF587, ATP1A4, TMPRSS11BNL, FUT2,
CYB5R5, ZNF500, ZNF273, OLA1P2, MAB21L3, TTC7B, KCNE4, FAM9B, BCAS4, SRGAP3, CTD-2554C21.2, SPINK9, CTD-2206N4.4, GRM6, PRR3, METTL6, SPATA6L, DRC8, SMIM31, ZDHHC15, RP11-111M22.2, CCDC30, ZNF283, C12orf76, LRIG2,
GLB1L3, SLC35A3, WDPCP, ZNF442, RPAIN, MAP1B, AMER2, ZNF286B, GTF2IRD2, SRARP, ZNF626, NOS1, MCM6, IGHVII-30-43, TCAF2, ABITRAM, AS3MT, GPALPP1, TMCC1, CYSLTR1, GRAMD4P3, SH2D3A, PDE4C, GEMIN6, PCDHGA8,
EXO5, RP11-484L7.2, IFT22, ARL17B, GTF2IP7, AC007347.1, TLCD2, TRIM72, CLCN6, TFAP4, CRX, ZNF660, CACNA1D, RP11-2I17.1, CNTNAP3B, CYP3A43, ZNF471, ZNF445, CCT6B, ORC4, HTR3B, MBD5, FRMPD1, CFAP97D1, STPG1,
UBXN2A, KCTD19, ZNF835, METTL2B, SBSPON, RP11-339B9.1, CNR2, TRAPPC4, CLCN3P1, C15orf40, GK5, DAND5, ZNF396, RNFT2, KLHL33, CTC-543D15.1, SOX4, ZNF37BP, CA5B, AC016712.1, FBXO48, CIMIP5, GSTO2, REXO1L1P, WHAMMP3
